# negative regulation of blood circulation (GO:1903523)

Organism: Homo sapiens
Source: miEAA, GO Annotations indirect mature

microRNAs (3):
hsa-miR-10a-5p hsa-miR-16-5p hsa-miR-195-5p
